Organism: Homo sapiens
Source: DisGeNET, all sources
Class: Disease or Syndrome

Score 0.3 or more (1):
- AVP (arginine vasopressin)

Score 0.1 to 0.3 (15):
WFS1, BRAF, CTNNB1, CXCL8, NAP1L1, SHH, TP63, NAPSA, ACOT8, NCKAP1, TRMO, MAGEL2, AZI2, NAA25, TAB3

Score below 0.1, mostly text-mined (89):
- MTFMT (mitochondrial methionyl-tRNA formyltransferase)
- ALB (albumin)
- ATP12A (ATPase H+/K+ transporting non-gastric alpha2 subunit)
- ATP4A (ATPase H+/K+ transporting subunit alpha)
- AVPR2 (arginine vasopressin receptor 2)
- AQP2 (aquaporin 2)
- INSRR (insulin receptor related receptor)
- TNF (tumor necrosis factor)
- ACAD8 (acyl-CoA dehydrogenase family member 8)
- CRP (C-reactive protein)
- CYP2E1 (cytochrome P450 family 2 subfamily E member 1)
- GLUD1 (glutamate dehydrogenase 1)
- NPTX2 (neuronal pentraxin 2)
- PIK3CA (phosphatidylinositol-4,5-bisphosphate 3-kinase catalytic subunit alpha)
- PIK3CB (phosphatidylinositol-4,5-bisphosphate 3-kinase catalytic subunit beta)
- PIK3CD (phosphatidylinositol-4,5-bisphosphate 3-kinase catalytic subunit delta)
- PIK3CG (phosphatidylinositol-4,5-bisphosphate 3-kinase catalytic subunit gamma)
- SLC9A3 (solute carrier family 9 member A3)
- UGDH (UDP-glucose 6-dehydrogenase)
- NRP2 (neuropilin 2)
- H6PD (hexose-6-phosphate dehydrogenase/glucose 1-dehydrogenase)
- RPH3A (rabphilin 3A)
- CRYL1 (crystallin lambda 1)
- IL23A (interleukin 23 subunit alpha)
- ACR (acrosin)
- AGER (advanced glycosylation end-product specific receptor)
- AHR (aryl hydrocarbon receptor)
- AKT1 (AKT serine/threonine kinase 1)
- ASIP (agouti signaling protein)
- ASPA (aspartoacylase)
- ASPH (aspartate beta-hydroxylase)
- ATP7B (ATPase copper transporting beta)
- C3 (complement C3)
- CALCA (calcitonin related polypeptide alpha)
- SLC26A3 (solute carrier family 26 member 3)
- EMP1 (epithelial membrane protein 1)
- EPHB2 (EPH receptor B2)
- FBN2 (fibrillin 2)
- FYN (FYN proto-oncogene, Src family tyrosine kinase)
- GAP43 (growth associated protein 43)
- GZMM (granzyme M)
- HCFC1 (host cell factor C1)
- IL1B (interleukin 1 beta)
- IL2 (interleukin 2)
- IL4 (interleukin 4)
- IL15 (interleukin 15)
- IL17A (interleukin 17A)
- CXCL10 (C-X-C motif chemokine ligand 10)
- LEPR (leptin receptor)
- MAX (MYC associated transcriptional regulator X)
- MBL2 (mannose binding lectin 2)
- MMP13 (matrix metallopeptidase 13)
- NFKB2 (nuclear factor kappa B subunit 2)
- PCSK1 (proprotein convertase subtilisin/kexin type 1)
- POMC (proopiomelanocortin)
- PRKCD (protein kinase C delta)
- MAPK1 (mitogen-activated protein kinase 1)
- MOK (MOK protein kinase)
- RPS20 (ribosomal protein S20)
- CCL3 (C-C motif chemokine ligand 3)
- SEL1L (SEL1L adaptor subunit of SYVN1 ubiquitin ligase)
- TFAP2B (transcription factor AP-2 beta)
- TIMP2 (TIMP metallopeptidase inhibitor 2)
- TRH (thyrotropin releasing hormone)
- UROD (uroporphyrinogen decarboxylase)
- VEGFA (vascular endothelial growth factor A)
- EOS (eosinophilia, familial)
- RTCA (RNA 3'-terminal phosphate cyclase)
- ATG5 (autophagy related 5)
- ATP6AP2 (ATPase H+ transporting accessory protein 2)
- WDHD1 (WD repeat and HMG-box DNA binding protein 1)
- ACKR5 (atypical chemokine receptor 5)
- SYNM (synemin)
- CABIN1 (calcineurin binding protein 1)
- PLA2G15 (phospholipase A2 group XV)
- SUMF2 (sulfatase modifying factor 2)
- FGF21 (fibroblast growth factor 21)
- CD274 (CD274 molecule)
- A1CF (APOBEC1 complementation factor)
- IL22 (interleukin 22)
- MBL3P (mannose-binding lectin family member 3, pseudogene)
- MARCHF1 (membrane associated ring-CH-type finger 1)
- ACSS2 (acyl-CoA synthetase short chain family member 2)
- ROPN1L (rhophilin associated tail protein 1 like)
- ACCS (1-aminocyclopropane-1-carboxylate synthase homolog (inactive))
- CLVS1 (clavesin 1)
- ASPM (assembly factor for spindle microtubules)
- COPD (Pulmonary disease, chronic obstructive, severe early-onset)
- BTBD8 (BTB domain containing 8)

Disease: Central Diabetes Insipidus
UMLS: C0687720
